Organism: Homo sapiens
Source: Enrichr library DSigDB
Set type: genes related to a drug: targets, kinase assay hits, perturbation signatures and literature links
Resource: http://tanlab.ucdenver.edu/DSigDB/DSigDBv1.0/

Genes (11):
NFE2L2 APEX1 OPRM1 ACHE RGS12 HKDC1 GNAI1 APOBEC3G CCR6 TDP1 BCHE

Gene set: p-benzoquinone TTD 00009995
